vestibular saccular macula degeneration
Mus musculus, Mouse Genome Informatics, Mammalian Phenotype annotations of single-gene genotypes

degeneration or loss of the oval neuroepithelial sensory receptor in the anterior wall of the saccule

Identifier: MP:0004331
Synonyms: saccular macula degeneration
Parent terms: is a abnormal vestibular saccular macula morphology

Genes whose perturbation gives this phenotype (14):
- Tmie (transmembrane inner ear): Tmie<sr>/Tmie<sr> PMID:14027064
- Pcdh15 (protocadherin 15): Pcdh15<av-3J>/Pcdh15<av-3J> PMID:15952048; Pcdh15<av-Tg2742Rpw>/Pcdh15<av-Tg2742Rpw> PMID:15952048
- rg: rg/rg
- Myo7a (myosin VIIA): Myo7a<sh1>/Myo7a<sh1> PMID:13336002
- Hmx3 (H6 homeobox 3): Hmx3<tm1Tlu>/Hmx3<tm1Tlu> PMID:9435283; Hmx3<tm2Tlu>/Hmx3<tm2Tlu> PMID:9435283
- Slc26a4 (solute carrier family 26, member 4): Slc26a4<tm1Egr>/Slc26a4<tm1Egr> PMID:11152663
- Kcne1 (potassium voltage-gated channel, Isk-related subfamily, member 1): Kcne1<tm1Sfh>/Kcne1<tm1Sfh> PMID:15243133
- Myo6 (myosin VI): Myo6<sv>/Myo6<sv> PMID:5980120
- Cdh23 (cadherin related 23 (otocadherin)): Cdh23<v>/Cdh23<v> PMID:13336002
- Ush1g (USH1 protein network component sans): Ush1g<js-seal>/Ush1g<js-seal> PMID:1927362
- Espn (espin): Espn<je>/Espn<je>
- Tmc1 (transmembrane channel-like gene family 1): Tmc1<dn>/Tmc1<dn>
- Kcnj10 (potassium inwardly-rectifying channel, subfamily J, member 10): Kcnj10<tm1Lst>/Kcnj10<tm1Lst> PMID:12618319
- Grxcr1 (glutaredoxin, cysteine rich 1): Grxcr1<pi>/Grxcr1<pi> PMID:13336002
